microRNA set: ZNF20
Species: Homo sapiens
Database: miEAA, miRTarBase mature

microRNAs (1):
hsa-miR-296-3p
